Disease: autosomal recessive congenital ichthyosis 4B
Species: Mus musculus
Database: Alliance of Genome Resources disease annotations
Description: An autosomal recessive congenital ichthyosis characterized by severe neonatal ichthyosis with bilateral ectropion and eclabium, flattened and rudimentary nose and ears, constricting bands around the extremities and frequently lethality during infancy that has material basis in homozygous or compound heterozygous mutation in the ABCA12 gene on chromosome 2q35.
Identifier: DOID:0060713
Synonyms: ARCI4B; congenital ichthyosis, autosomal recessive 4B (harlequin); harlequin baby syndrome; harlequin fetus; harlequin ichthyoses; harlequin ichthyosis
Parent terms: is a autosomal recessive congenital ichthyosis
Evidence codes: IEA electronic annotation; TAS traceable author statement

Associated genes (4):
- Abca12 (ATP-binding cassette, sub-family A member 12): implicated, TAS (Abca12<tm1Shzu>) PMID:18632686; TAS (Abca12<tm1Lex>) PMID:18957418; TAS (Abca12<el12>) PMID:18802465; 1 more | implicated via orthology, IEA based on ABCA12 (Hsa)
- Cst6 (cystatin E/M): implicated, TAS (Cst6<ichq>) PMID:9212754; TAS (Cst6<ichq>) PMID:15044380
- Piga (phosphatidylinositol glycan anchor biosynthesis, class A): implicated, TAS (Piga<tm1Tak>) PMID:15304084
- Prss8 (serine protease 8 (prostasin)): implicated, TAS PMID:16061697
